Organism: Sus scrofa
Source: Gene Ontology annotations
Aspect: molecular function
Evidence codes: IDA direct assay

Genes annotated directly (1):
- SLC5A4 (solute carrier family 5 member 4): enables, IDA PMID:13130073

GO term: low-affinity D-glucose:sodium symporter activity
Enables the transfer of a solute or solutes from one side of a membrane to the other according to the reaction: D-glucose(out) + Na+(out) = D-glucose(in) + Na+(in). In low-affinity transport the transporter is able to bind the solute only if it is present at very high concentrations.
Identifier: GO:0005362
Synonyms: low-affinity glucose:sodium symporter activity
Parent terms: is a D-glucose:sodium symporter activity
